Organism: Homo sapiens
Source: Enrichr library DSigDB
Set type: genes related to a drug: targets, kinase assay hits, perturbation signatures and literature links
Resource: http://tanlab.ucdenver.edu/DSigDB/DSigDBv1.0/

Genes (62):
ADRA2A, AGT, BAX, BBC3, BCL2, BNIP3, CASP3, CASP7, CAT, COMT, CYP1A1, CYP2D6, CYP3A4, DRD1, DRD2, EHMT2, F3, FEN1, FOS, GCLC, GDNF, GSTA1, GSTM1, GSTP1, HIF1A,
HMOX1, HSD17B10, HTR3A, HTR3B, INS, JUN, KDM4E, LRRK2, MAPK1, MAPK3, MAPT, MPHOSPH8, MTOR, MTR, NFE2L2, PARP1, PRKN, PRL, RECQL, RGS3, RPS6KB1, SCT, SLC18A1, SLC18A2, SLC22A16,
SLC25A14, SLC6A2, SLC6A3, SLC6A4, SNCA, SULT1A1, SULT1A3, TAAR1, TDP1, TH, TNF, TP53

Gene list: dopamine CTD 00005870
